Organism: Bos taurus
Source: Gene Ontology annotations
Aspect: biological process
Evidence codes: IBA biological aspect of ancestor; IEA electronic annotation

Genes annotated directly (2):
- A0A3Q1M2L1: involved in, IEA; IBA
- CTH (cystathionine gamma-lyase): involved in, IEA; IBA

GO term: transsulfuration
The interconversion of homocysteine and cysteine via cystathionine. In contrast with enteric bacteria and mammals, Saccharomyces cerevisiae has two transsulfuration pathways employing two separate sets of enzymes.
Identifier: GO:0019346
Synonyms: transsulphuration
Parent terms: is a homocysteine metabolic process; is a proteinogenic amino acid metabolic process
